Transcription factor: TRERF1 (transcriptional regulating factor 1)
Species: Homo sapiens
Database: ChEA3 tissue library, innate immunity
Content: genes co-expressed with the factor in samples of this tissue

Co-expressed genes (299):
CMTM1, ARAP3, DUXAP9, MT-ND1, MEF2D, POLR2J3, BRPF1, MTND2P28, CARD8, PRAME, AL589743.1, CCDC88C, OGG1, SLC12A6, SP1, HMGA1, ERCC1, CICP16, KMT2D, AL365181.1, SRCAP, MPZ, CASS4, MTATP6P1, LOXHD1,
ARHGEF1, TTLL3, RP11-299H22.3, NTSR1, DOCK5, PTPN7, MBP, SPDYE6, SYNJ2, SPDYE16, RNF44, RP11-206L10.2, EP400, DUSP7, PRR12, SZT2, OLIG2, NFATC3, RPS17, ERF, CTC-471F3.5, FGFRL1, SETD1A, KCTD13, CFAP58,
MZF1, FCF1P7, OR7E94P, MT-ND2, GTF2IP12, SLC20A1, SPDYE5, MT-CO2, TMC8, GATA2, RP11-274B21.2, TGFB1, RPL37, RASGRF1, SPEN, RPL28, PHF12, ADGB, HNRNPA1P49, XRCC1, MED12, CEP85, CIC, TUT7, MT-ND4,
MAP2K7, SRP72, TRIB1, EVI2B, ITGAL, INSR, RPL23A, CBL, PDP2, ZBTB7A, FAM157A, NBEAL1, RAC2, RPL32P3, CREB3L2, ZYX, MT-CYB, RP11-384K6.6, POM121, MTCO1P28, UBE2V1, RAD23A, RRN3P2, ARMH1, ATXN2L,
LY6G5B, ALG1L13P, RP11-792A8.1, PTX4, EPHB6, MCTP2, ZBTB7B, PPIP5K1, RPS4X, PRRC2A, RREB1, MPV17L, UBALD1, PPAN-P2RY11, RNPC3, RTN4RL2, SLC17A7, ACIN1, RP11-291L22.9, RP11-259G18.2, RP11-466H18.1, CCDC57, RP11-1007J8.1, KMT2B, TAOK3,
ISL2, ZMYND8, BMS1P1, DGKZ, PER2, OR7E128P, SETD1B, AC006116.20, SRRM2, IGSF10, GREM2, RPS6KA1, SATB2, PLEKHM1P1, ZNF384, RNF125, LENG8, ZNF804A, FBXL13, HIVEP3, PBX2, MT-CO1, HOXA1, DNAH1, NFIC,
RPL37A, QTGAL, RP11-317B3.2, FBXO46, LRTM2, GTF2IP20, MT-ATP6, SRRM5, TYK2, BRD4, FRY, SYVN1, MBD1, MTND6P4, KCNV2, LASP1, MBD6, RPL27A, AC004057.1, FOXP4, FBRS, HCFC1, SPRY2, RPL27, PTP4A3,
YBX1P8, SERTAD2, CICP14, AC021876.4, RP11-96J15.1, EP300, PRKCB, MT-CO3, AC141586.5, ATP2A3, LRP5L, MID1IP1, BAG6, RP11-496H15.2, PMS2P3, TNFSF14, RBM26, CLDN15, JSRP1, RAVER1, CPSF1, TAF10, PHLDA1, DOT1L, SLC25A39P1,
SPDYE1, NXF3, PDPK2P, TSSK4, HNRNPA1P68, INTS6L, RP11-641D5.1, ZXDC, RPS11, EP400P1, TMPRSS11CP, ANKRD13D, DDX39B, SPDYE3, PPP6R1, CKS1BP3, RP11-872D17.8, AREG, TLN1, DAZAP1, FP325331.1, BRD2, KCNJ13, RP11-59H1.1, PDHA1P1,
RFLNB, IL17RA, NPIPB5, LDLRAD2, SEC16A, RP11-477E3.2, KCNC3, GTF2IP13, KLF3P1, SPDYE15, SETDB1, PTPRE, GRK2, WASF2, MAPK8IP3, LRCH4, BNIP3P6, GFOD1, EGR2, PSD4, AGAP6, FOSL1P1, PVRIG2P, PDPR, CTA-246H3.11,
GATAD2A, RP11-1259L22.2, STK38L, ZNF609, ITGA6, ATF6B, DCAF13P3, SAMD10, TRIM33, WDR26, C22orf42, WASH5P, FAM193A, RP3-521E19.3, HNRNPUL1, HERC2P10, RP11-619A10.1, AP3D1, PRSS51, TAS2R5, CRTC2, PMS2P10, CEBPE, RPS8, TSHZ1,
MIS18BP1, IGFN1, KHDC4, SF3B4, SLC45A3, LA16C-431H6.6, STAC2, RP11-421N8.1, GS1-184P14.2, SRSF11, FNTAP2, TRBVB, NTNG2, RFX7, SMG1P7, AC009065.1, INAVA, RP11-299H22.4, CNOT3, RPL17, PRDM15, ZNF318, ESRP2, PRAM1
